# cell killing

Organism: Canis lupus familiaris
Source: Gene Ontology annotations
Aspect: biological process
Evidence codes: IEA electronic annotation

Any process in an organism that results in the killing of its own cells or those of another organism, including in some cases the death of the other organism. Killing here refers to the induction of death in one cell by another cell, not cell-autonomous death due to internal or other environmental conditions.

Genes annotated directly (1):
- C9 (complement C9): involved in, IEA

Further genes annotated to more specific terms (44):
A0A8I3P4D6, A0A8I3P952, ARL8B, C7, C8A, C8B, C8G, CCL13, CD2, CEBPG, CORO1A, CST11, CTSH, DAO, DEFB128, F2, FCGR1A, FCGR2B, GBP1, GNLY, GZMB, HCST, KIF5B, KLRK1, LOC100683099,
LOC119877130, LOC478984, LTF, LYST, MPO, NECTIN2, NFKBIZ, PCYOX1L, PGLYRP1, PIK3CB, PLEKHM2, PRF1, PVR, RAB27A, SNAP23, STX11, STXBP2, TREM1, VAV1

Identifier: GO:0001906
Parent terms: is a cellular process
Child terms with annotated genes: leukocyte mediated cytotoxicity (30); killing of cells of another organism (19); complement-dependent cytotoxicity (1)
